Structure: photoreceptor R5 precursor cell
Species: Drosophila melanogaster
Database: Alliance of Genome Resources curated wild-type expression
Description: Immature neuron of the eye disc that will develop into a photoreceptor cell R5 of the adult eye. It forms during the first mitotic wave and is part of the ommatidial precursor cluster from the early stage.
Identifier: FBbt:00048007
Parent terms: is a eye photoreceptor precursor cell

Genes expressed here (2):
- pnt (pointed): (third instar larval stage, in situ reporter) PMID:33253156
- ro (rough): (pupal stage P6, in situ reporter) PMID:26987017
